trim33
Homo sapiens, Harmonizome dataset GeneRIF Biological Term Annotations

tripartite motif containing 33. The protein encoded by this gene is thought to be a transcriptional corepressor. However, molecules that interact with this protein have not yet been identified. The protein is a member of the tripartite motif family. This motif includes three zinc-binding domains, a RING, a B-box type 1 and a B-box type 2, and a coiled-coil region. Three alternatively spliced transcript variants for this gene have been described, however, the full-length nature of one variant has not been determined. [provided by RefSeq, Jul 2008] (NCBI Entrez Gene Database, 51592)

Set type: biological term
Association: gene-biological term associations from literature-supported statements describing functions of genes
Measurement: association by literature curation

Genes (4):
- CHD1L (chromodomain helicase DNA binding protein 1 like)
- NLRP3 (NLR family pyrin domain containing 3)
- PARP1 (poly(ADP-ribose) polymerase 1)
- TRIM33 (tripartite motif containing 33)
